Organism: Rattus norvegicus
Source: Rat Genome Database disease ontology annotations
Evidence codes: ISO sequence orthology

Genes annotated directly (2):
- Nras (NRAS proto-oncogene, GTPase): ISO from ClinVar PMID:12727991
- Kras (KRAS proto-oncogene, GTPase): ISO from ClinVar PMID:11668624

Disease: Sebaceous Nevus Syndrome and Hemimegalencephaly
Identifier: DOID:9002650
Parent terms: is a linear nevus sebaceous syndrome; is a Hemimegalencephaly
